Organism: Homo sapiens
Source: Harmonizome dataset DisGeNET Gene-Phenotype Associations
Set type: phenotype
Association: gene-phenotype associations curated from genetic association studies
Measurement: genetic association by data aggregation from genome-wide association and other genetic association studies

Genes (121):
ABAT, ABCB1, ABCC2, ACAT1, ACHE, ADCYAP1, ADGRV1, ADORA2A, ADRA1B, AGT, ALAD, ALPL, APEX1, APOE, ATP7A, BCHE, BDNF, CAT, CCK, CDKL5, CHAT, CHD2, CHRM1, CHRNA3, CHRNA4,
CHRNA5, CHRNA7, CHRNB4, CLU, CNNM2, CNR1, CRH, CSTB, CYP11A1, D2HGDH, DRD1, DRD2, DRD3, EEF1A2, FAAH, FGF2, FOS, FOXG1, GABRA5, GAD2, GAMT, GHRL, GNB3, GRIA2, GRIK1,
HCN1, HTR1A, HTR1B, IDH2, IFNB1, IL1B, IL6, IMPA1, INPP4A, INS, KCNA2, KCNJ11, KCNQ2, KCTD7, KIF5A, LEP, LETM1, MECP2, MIB1, MPDZ, MT3, NGF, NGFR, NOS1, NOS2,
NPY, NRP2, OPRK1, OPRM1, OXT, PAM, PDYN, PIGM, PIGU, PIGW, PLPPR1, PNKP, POLG, POMC, PRKCD, PTGS2, PVALB, RBFOX1, REST, SCARB2, SETD1B, SIGMAR1, SLC12A5, SLC17A7, SLC1A1,
SLC1A6, SLC25A22, SLC2A1, SLC30A1, SLC6A1, SLC6A2, SLC8A1, SLC8A3, SOD2, SPTAN1, SST, SSTR2, STXBP1, SYN2, SYNGAP1, TBCD, TCF4, TCOF1, TRH, TSC1, TSC2

Gene list: Myoclonic Seizures
Link: https://www.disgenet.org/browser/0/1/0/C4317123
